Gene set: vti1b
Organism: Homo sapiens
Source: Harmonizome dataset GeneRIF Biological Term Annotations
Set type: biological term
Association: gene-biological term associations from literature-supported statements describing functions of genes
Measurement: association by literature curation
vesicle transport through interaction with t-SNAREs 1B.  (NCBI Entrez Gene Database, 10490)

Genes (7):
CFTR, CLINT1, NAPA, STX7, STX8, VAMP8, VTI1B
